Organism: Homo sapiens
Source: Gene Ontology annotations
Aspect: biological process
Evidence codes: IEA electronic annotation

Genes annotated directly (1):
- TRPV4 (transient receptor potential cation channel subfamily V member 4): involved in, IEA

Further genes annotated to more specific terms (12):
ACE2, ACTN3, ADRA1A, ATP2A1, CHGA, GSTO1, HSP90AA1, KCNQ1, MIR1-1, NPPA, RGS2, UCN

GO term: positive regulation of striated muscle contraction
Any process that activates or increases the frequency, rate or extent of striated muscle contraction.
Identifier: GO:0045989
Synonyms: up regulation of striated muscle contraction; up-regulation of striated muscle contraction; upregulation of striated muscle contraction
Parent terms: is a regulation of striated muscle contraction; is a positive regulation of muscle contraction
Regulates: positively regulates striated muscle contraction
Child terms with annotated genes: positive regulation of skeletal muscle contraction by regulation of release of sequestered calcium ion (1); positive regulation of fast-twitch skeletal muscle fiber contraction (2); positive regulation of cardiac muscle contraction (9)
